Organism: Drosophila melanogaster
Source: Gene Ontology annotations
Aspect: biological process
Evidence codes: IDA direct assay

Genes annotated directly (1):
- Atf-2 (Activating transcription factor-2): involved in, IDA PMID:15788564; IDA PMID:21703449

Further genes annotated to more specific terms (3):
fray, Mekk1, Wnk

GO term: cellular response to osmotic stress
Any process that results in a change in state or activity of a cell (in terms of movement, secretion, enzyme production, gene expression, etc.) as a result of a stimulus indicating an increase or decrease in the concentration of solutes outside the organism or cell.
Identifier: GO:0071470
Synonyms: cellular osmotic response; cellular osmotic stress response
Parent terms: is a response to osmotic stress; is a cellular response to chemical stress; is a cellular response to abiotic stimulus
Child terms with annotated genes: cellular response to salt stress (1); cellular hyperosmotic response (3)
